Organism: Danio rerio
Source: Gene Ontology annotations
Aspect: molecular function
Evidence codes: IBA biological aspect of ancestor

Genes annotated directly (3):
- eng (endoglin): contributes to, IBA
- tgfbr2l: enables, IBA
- wfikkn1 (WAP, follistatin/kazal, immunoglobulin, kunitz and netrin domain containing 1): enables, IBA

GO term: transforming growth factor beta binding
Binding to TGF-beta, transforming growth factor beta, a multifunctional peptide that controls proliferation, differentiation and other functions in many cell types.
Identifier: GO:0050431
Synonyms: TGF-beta binding; TGFbeta binding
Parent terms: is a growth factor binding; is a cytokine binding
